Curated Gene Ontology annotations of one organism
Evidence codes: ISS sequence or structural similarity

host cell Golgi membrane (cellular component, GO:0044178)
- GP (Envelopment polyprotein): located in, ISS

host cell endoplasmic reticulum membrane (cellular component, GO:0044167)
- GP: located in, ISS

host cell mitochondrion (cellular component, GO:0033650)
- GP: located in, ISS

host cell surface (cellular component, GO:0044228)
- GP: located in, ISS

virion membrane (cellular component, GO:0055036)
- GP: located in, ISS

Organism: Seoul virus R22
